# embryonic precursor of adult hindgut

Organism: Drosophila melanogaster
Source: Alliance of Genome Resources curated wild-type expression

Imaginal cell, set aside during embryonic development, that will give rise to the adult hindgut. These cells are found in two rings of the hindgut; immediately posterior to the ureters of the Malpighian tubules, and at the anus. These two rings grow out and eventually unite.

Genes expressed here (47):
- Acsx1L (Acyl-CoA synthetase X1 L): (embryonic stage 15, RNA in situ); (embryonic stage 14, RNA in situ); 2 more
- Acsx1R (Acyl-CoA synthetase X1 R): (embryonic stage 16, RNA in situ); (embryonic stage 13, RNA in situ); 2 more
- Agps (Alkylglycerone phosphate synthase): (embryonic stage 14, RNA in situ); (embryonic stage 15, RNA in situ); 2 more
- AOX3 (Aldehyde oxidase 3): (embryonic stage 15, RNA in situ); (embryonic stage 13, RNA in situ); 2 more
- apt (apontic): (embryonic stage 13, RNA in situ); (embryonic stage 14, RNA in situ); 2 more
- blo (bloated): (embryonic stage 13, RNA in situ); (embryonic stage 15, RNA in situ); 2 more
- capt (capulet): (embryonic stage 15, RNA in situ); (embryonic stage 13, RNA in situ); 2 more
- CDase (Ceramidase): (embryonic stage 13, RNA in situ); (embryonic stage 15, RNA in situ); 2 more
- CG12268 (uncharacterized protein): (embryonic stage 13, RNA in situ); (embryonic stage 14, RNA in situ); 2 more
- CG30427 (uncharacterized protein): (embryonic stage 16, RNA in situ); (embryonic stage 14, RNA in situ); 2 more
- CG31036 (uncharacterized protein): (embryonic stage 15, RNA in situ); (embryonic stage 14, RNA in situ); 2 more
- CG31676 (uncharacterized protein): (embryonic stage 16, RNA in situ); (embryonic stage 14, RNA in situ); 2 more
- CG32354 (uncharacterized protein): (embryonic stage 16, RNA in situ); (embryonic stage 14, RNA in situ); 2 more
- CG43394 (uncharacterized protein): (embryonic stage 13, RNA in situ); (embryonic stage 16, RNA in situ); 2 more
- CG4914 (uncharacterized protein): (embryonic stage 15, RNA in situ); (embryonic stage 13, RNA in situ); 2 more
- CG5381 (uncharacterized protein): (embryonic stage 16, RNA in situ); (embryonic stage 13, RNA in situ); 2 more
- CG7179 (uncharacterized protein): (embryonic stage 15, RNA in situ); (embryonic stage 14, RNA in situ); 2 more
- CG7997 (uncharacterized protein): (embryonic stage 14, RNA in situ); (embryonic stage 16, RNA in situ); 2 more
- CG8303 (uncharacterized protein): (embryonic stage 15, RNA in situ); (embryonic stage 14, RNA in situ); 2 more
- CG8788 (uncharacterized protein): (embryonic stage 16, RNA in situ); (embryonic stage 14, RNA in situ); 2 more
- CG9663 (uncharacterized protein): (embryonic stage 14, RNA in situ); (embryonic stage 15, RNA in situ); 2 more
- CG9747 (uncharacterized protein): (embryonic stage 15, RNA in situ); (embryonic stage 14, RNA in situ); 2 more
- Cht10 (Chitinase 10): (embryonic stage 15, RNA in situ); (embryonic stage 16, RNA in situ); 2 more
- Ctns (Cystinosin): (embryonic stage 16, RNA in situ); (embryonic stage 14, RNA in situ); 2 more
- daw (dawdle): (embryonic stage 15, RNA in situ); (embryonic stage 16, RNA in situ); 2 more
- drm (drumstick): (embryonic stage 14, RNA in situ); (embryonic stage 16, RNA in situ); 2 more
- E(spl)mbeta-HLH (Enhancer of split mbeta, helix-loop-helix): (embryonic stage 15, RNA in situ); (embryonic stage 14, RNA in situ); 2 more
- Ect3 (Ectoderm-expressed 3): (embryonic stage 13, RNA in situ); (embryonic stage 16, RNA in situ); 2 more
- edl (ETS-domain lacking): (embryonic stage 16, RNA in situ); (embryonic stage 13, RNA in situ); 2 more
- Gagr (Gag-related): (embryonic stage 14, RNA in situ); (embryonic stage 15, RNA in situ); 2 more
- GlcAT-P (Glucuronyltransferase P): (embryonic stage 13, RNA in situ); (embryonic stage 14, RNA in situ); 2 more
- kar (karmoisin): (embryonic stage 13, RNA in situ); (embryonic stage 16, RNA in situ); 2 more
- kay (kayak): (embryonic stage 15, RNA in situ); (embryonic stage 14, RNA in situ); 2 more
- knrl (knirps-like): (embryonic stage 15, RNA in situ); (embryonic stage 13, RNA in situ); 2 more
- Notum (notum): (embryonic stage, RNA in situ) PMID:22115527
- nst (nesthocker): (embryonic stage 14, RNA in situ); (embryonic stage 16, RNA in situ); 2 more
- p130CAS (p130CAS): (embryonic stage 16, RNA in situ); (embryonic stage 13, RNA in situ); 2 more
- Pgant6 (Polypeptide N-Acetylgalactosaminyltransferase 6): (embryonic stage 13, RNA in situ); (embryonic stage 14, RNA in situ); 2 more
- Phk-3 (Pherokine 3): (embryonic stage 13, RNA in situ); (embryonic stage 16, RNA in situ); 2 more
- Picot (picot): (embryonic stage 14, RNA in situ); (embryonic stage 15, RNA in situ); 2 more
- Prx2 (Peroxiredoxin 2): (embryonic stage 13, RNA in situ); (embryonic stage 15, RNA in situ); 2 more
- sgl (sugarless): (embryonic stage 13, RNA in situ); (embryonic stage 16, RNA in situ); 2 more
- sigmar (salivary glands marred): (embryonic stage 15, RNA in situ); (embryonic stage 13, RNA in situ); 2 more
- snu (snustorr): (embryonic stage 13, RNA in situ); (embryonic stage 14, RNA in situ); 2 more
- sob (sister of odd and bowl): (embryonic stage 13, RNA in situ); (embryonic stage 16, RNA in situ); 2 more
- Tsp42Ed (Tetraspanin 42Ed): (embryonic stage 13, RNA in situ); (embryonic stage 15, RNA in situ); 2 more
- VhaAC39-1 (Vacuolar H[+] ATPase AC39 subunit 1): (embryonic stage 13, RNA in situ); (embryonic stage 14, RNA in situ); 2 more

Identifier: FBbt:00005646
Synonyms: adult hindgut precursor
Parent terms: is a developing embryonic structure; is a somatic precursor cell; is a posterior ectoderm derivative; part of embryonic hindgut
